regulation of circulating fibrinogen levels
Mus musculus, Gene Ontology annotations

Any process that modulates the quantity of fibrinogen circulating in the bloodstream.

Identifier: GO:0044537
Parent terms: is a regulation of biological quality
Child terms with annotated genes: positive regulation of circulating fibrinogen levels (1)
Aspect: biological process
Evidence codes: IMP mutant phenotype

Genes annotated directly (1):
- Proc (protein C): acts upstream of or within, IMP PMID:9788960

Further genes annotated to more specific terms (1):
- B4galt1 (UDP-Gal:betaGlcNAc beta 1,4- galactosyltransferase, polypeptide 1)
